BLOOD CD4 TCELL GT THYMIC SP CD4 TCELL
Homo sapiens, SignatureDB (Staudt laboratory)

Genes (59):
- CRYBG1
- AK5
- BEX5
- BST2
- C1orf162
- TLDC2
- CD48
- CEP68
- CKAP4
- CXCR4
- DHRS7
- DOCK9
- EPPK1
- EVI2B
- PCED1B
- FAM153B
- LINC-PINT
- GBP5
- GIMAP5
- GIMAP8
- IL10RA
- IL11RA
- IL6R
- ISG20
- KLF3
- LITAF
- LOC100507397
- LOC439949
- LRIG1
- MAP3K5
- MICA
- NBPF8
- NELL2
- NFKBIZ
- NPC2
- NR3C2
- PASK
- GSAP
- PLEKHA1
- PRKCA
- RASA3
- RASGRF2
- RNF157
- RPL35A
- SEL1L3
- SERPINB6
- SH3BP5
- SLC26A11
- SLC39A10
- SLC40A1
- SORL1
- STAT4
- TAGAP
- TCEA3
- TGFBR3
- TMEM204
- TSC22D3
- UPP1
- VSIG1
